Organism: Homo sapiens
Source: Harmonizome dataset NURSA Protein Complexes
Set type: protein complex
Association: protein-protein complex associations by identification of protein in complex recovered using IP-MS
Measurement: protein complex by immuno-precipitation followed by mass spectrometry

Genes (67):
CCT5 CDC42BPA CFL1 COPZ1 CSTF1 CSTF2 CSTF3 DDX17 DDX39A DDX3Y DDX5 DIMT1 DLG5 EEF1A1 ERCC4 EXOSC9 H2AC8 H2BC10 H4C16 HDAC1 HNRNPM HNRNPU HSP90AA1 HSP90AB1 HSPA1B
HSPA5 HSPA6 HSPA8 HSPB1 HSPD1 KPNA1 LDHA LOC388553 MATR3 MORC2 PABPC1 PARP1 POLDIP3 POLR1E PRDX1 RBM25 RPL11 RPL7A RPLP1 RPS2 RPS3A RUVBL2 S100A6 SFPQ SLX4
SLX9 SMARCA1 TAGLN3 TARDBP TCERG1 TNPO2 TOP2A TOP2B TRIM3 TRIP13 TUBA3E TUBB TUBB4B WDR82 WTAP YWHAB ZC3H4

Gene list: BL994 (MORC2)
